Gene set: protein localization to Golgi apparatus
Species: Homo sapiens
Database: Harmonizome dataset GO Biological Process Annotations 2025
Description: A process in which a protein is transported to, or maintained in, a location within the Golgi apparatus. (Gene Ontology, GO_0034067)
Link: http://amigo.geneontology.org/amigo/term/GO:0034067
Set type: biological process
Association: gene-biological process associations from curated gene annotations
Measurement: association by literature curation

Genes (33):
PTGES2 RAB6A PAQR3 SYS1 OPTN BICD2 ARL5C OBSL1 RIPOR1 IFT20 GOLPH3L VPS13C VPS13D RAB6D AKR1B10 GCC2 TMED10 GBP5 GAK RAB6C GOLPH3 ARFRP1 RAB33B ARL5A LACRT
COG7 ZDHHC15 ARL5B CSNK1D RAB6B RAB41 SORL1 VPS13A
